Organism: Escherichia coli K-12
Source: Gene Ontology annotations
Aspect: biological process
Evidence codes: EXP inferred from experiment; IDA direct assay; IEA electronic annotation; IEP expression pattern

Genes annotated directly (8):
- clpP (ATP-dependent Clp protease proteolytic subunit): acts upstream of or within, EXP PMID:2211522
- deaD (ATP-dependent RNA helicase DeaD): involved in, IEA
- degP (periplasmic serine endoprotease DegP): acts upstream of or within, IEP PMID:10319814
- envY (DNA-binding transcriptional activator EnvY): acts upstream of or within, IDA PMID:6317653
- htpX (protease HtpX): acts upstream of or within, IEP PMID:1826904
- pphA (phosphoprotein phosphatase 1): acts upstream of or within, IEP PMID:9130712
- rhlE (ATP-dependent RNA helicase RhlE): involved in, IEA
- rpoE (RNA polymerase sigma factor RpoE): acts upstream of or within, IDA PMID:12670975 | involved in, IEA

Further genes annotated to more specific terms (87):
- bipA (50S ribosomal subunit assembly factor BipA)
- CheA(L)
- cheY (chemotaxis protein CheY)
- clpA (ATP-dependent Clp protease ATP-binding subunit ClpA)
- ClpB95
- clpS (specificity factor for ClpA-ClpP chaperone-protease complex)
- cspA (cold shock protein CspA)
- cspB (cold shock-like protein CspB)
- cspC (transcription antiterminator and regulator of mRNA stability CspC)
- cspG (cold shock protein CspG)
- cspI (cold shock-like protein CspI)
- dnaJ (chaperone protein DnaJ)
- dnaK (chaperone protein DnaK)
- dsbB (protein thiol:quinone oxidoreductase DsbB)
- dtd (D-aminoacyl-tRNA deacylase)
- eutD (phosphate acetyltransferase EutD)
- fabF (3-oxoacyl-)
- gloB (hydroxyacylglutathione hydrolase GloB)
- GndA
- groL (chaperonin GroEL)
- groS (cochaperonin GroES)
- grpE (nucleotide exchange factor GrpE)
- hflC (regulator of FtsH protease)
- hflD (lysogenization regulator)
- hflK (regulator of FtsH protease)
- hflX (ribosome rescue factor HflX)
- hscA
- hslJ (lipoprotein implicated in Novobiocin resistance)
- hslR (heat shock protein Hsp15)
- hslU (ATPase component of the HslVU protease)
- hslV (peptidase component of the HslVU protease)
- Hsp33
- hspQ (heat shock protein HspQ)
- htpG (chaperone protein HtpG)
- ibpA (small heat shock protein IbpA)
- ibpB (small heat shock protein IbpB)
- IF-2
- infC (translation initiation factor IF-3)
- ldhA (D-lactate dehydrogenase)
- lepA (30S ribosomal subunit biogenesis factor LepA)
- letA (intermembrane transport protein LetA)
- lfgB (CP4-57 prophage protease)
- loiP (metalloprotease LoiP)
- lon (Lon protease)
- lpxP (palmitoleoyl acyltransferase)
- lsrR (DNA-binding transcriptional repressor LsrR)
- lysU (lysyl-tRNA synthetase)
- marR (DNA-binding transcriptional repressor MarR)
- miaA (tRNA dimethylallyltransferase)
- mngR (DNA-binding transcriptional repressor MngR)
- moaA (GTP 3',8'-cyclase)
- nudF (ADP-sugar pyrophosphatase)
- oppA (oligopeptide ABC transporter periplasmic binding protein)
- otsA (trehalose-6-phosphate synthase)
- otsB (trehalose-6-phosphate phosphatase)
- patZ (peptidyl-lysine N-acetyltransferase)
- phoU (negative regulator of the pho regulon)
- pncB (nicotinate phosphoribosyltransferase)
- pnp (polynucleotide phosphorylase)
- pspA (phage shock protein A)
- pykF (pyruvate kinase 1)
- raiA (ribosome-associated inhibitor A)
- rbfA (30S ribosome binding factor)
- rnr (RNase R)
- rpoA (RNA polymerase subunit alpha)
- rpoB (RNA polymerase subunit beta)
- rpoC (RNA polymerase subunit beta')
- rpoD (RNA polymerase sigma factor RpoD)
- rpoH (RNA polymerase sigma factor RpoH)
- rpoZ (RNA polymerase subunit omega)
- slyD (FKBP-type peptidyl-prolyl cis-trans isomerase SlyD)
- sodA (superoxide dismutase (Mn))
- ssuD (FMNH2-dependent alkanesulfonate monooxygenase)
- tig (trigger factor)
- ttdB (L(+)-tartrate dehydratase subunit beta)
- ves (HutD family protein Ves)
- yajL (protein/nucleic acid deglycase 3)
- ybeD (DUF493 domain-containing protein YbeD)
- ybeY (endoribonuclease YbeY)
- yccX (acylphosphatase)
- ydfK (cold shock protein YdfK)
- yfcA (putative transporter YfcA)
- yggE (DUF541 domain-containing protein YggE)
- yhbO (protein/nucleic acid deglycase 2)
- ynaE (uncharacterized protein YnaE)
- yobF (DUF2527 domain-containing protein YobF)
- yoeB (ribosome-dependent mRNA interferase toxin YoeB)

GO term: response to temperature stimulus
Any process that results in a change in state or activity of a cell or an organism (in terms of movement, secretion, enzyme production, gene expression, etc.) as a result of a temperature stimulus.
Identifier: GO:0009266
Synonyms: response to thermal stimulus
Parent terms: is a response to abiotic stimulus
Child terms with annotated genes: response to heat (70); response to cold (20); thermotaxis (2)
